Structure: DA5
Species: Caenorhabditis elegans
Database: WormBase anatomy annotations
Description: Ventral cord motor neurons, innervate dorsal muscles
Identifier: WBbt:0004863
Parent terms: is a DA neuron; is a ventral cord neuron

Genes expressed here (21):
- ace-2 (Carboxylic ester hydrolase): WBPaper00049020
- acr-2 (Acetylcholine receptor subunit beta-type acr-2): WBPaper00060815 | enriched, WBPaper00061340; WBPaper00061651
- ceh-44 (Homeobox protein cut-like ceh-44): WBPaper00060123 | enriched, WBPaper00061340
- ceh-48 (One cut domain family member): WBPaper00060123 | enriched, WBPaper00061340
- cfi-1 (AT-rich interactive domain-containing protein cfi-1): WBPaper00051453 | enriched, WBPaper00066550
- cho-1 (High-affinity choline transporter 1): WBPaper00049020 | enriched, WBPaper00061651
- cnd-1 (Neurogenic differentiation factor 1): WBPaper00059932 | enriched, WBPaper00061340
- coq-8 (Atypical kinase coq-8, mitochondrial): WBPaper00027036
- crim-1 (Cysteine-rich motor neuron 1 protein;Cysteine-rich motor neuron 1 protein-like): WBPaper00031016
- dbl-1 (Protein dbl-1): WBPaper00003401
- exc-7 (RRM domain-containing protein): WBPaper00058767 | enriched, WBPaper00061340; WBPaper00061651; WBPaper00066550
- lin-39 (Homeobox protein lin-39): WBPaper00059042; WBPaper00060123; WBPaper00062521 | enriched, WBPaper00061340; WBPaper00061651; WBPaper00066550
- lin-41 (Protein lin-41): WBPaper00061922
- mab-5 (Homeobox protein mab-5): WBPaper00060123; WBPaper00062521 | enriched, WBPaper00061340
- unc-129 (BMP-like protein unc-129): WBPaper00003139; WBPaper00041192; WBPaper00051453 | enriched, WBPaper00061651; WBPaper00066550
- unc-17 (Vesicular acetylcholine transporter unc-17): WBPaper00049020 | enriched, WBPaper00061340; WBPaper00061651
- unc-3 (Transcription factor unc-3): WBPaper00059042 | enriched, WBPaper00061340
- unc-4 (Homeobox protein unc-4): WBPaper00060123 | enriched, WBPaper00061340; WBPaper00061651
- unc-53 (Adapter protein unc-53;Calponin-homology (CH) domain-containing protein): WBPaper00005353 | enriched, WBPaper00061651
- unc-62 (Homeobox protein unc-62): WBPaper00060123 | enriched, WBPaper00061340; WBPaper00061651
- unc-8 (Degenerin unc-8): WBPaper00060815 | enriched, WBPaper00061340; WBPaper00061651

Genes expressed here: WBPaper00060123 (16):
- ceh-100 (Homeobox domain-containing protein)
- ceh-13 (Homeobox protein ceh-13)
- ceh-18 (Homeobox protein ceh-18;POU domain protein)
- ceh-20 (Homeobox protein ceh-20)
- ceh-21 (Homeobox protein ceh-21)
- ceh-30 (Homeobox protein ceh-30)
- ceh-38 (Homeobox protein ceh-38;One cut domain family member)
- ceh-39 (Homeobox protein ceh-39)
- ceh-41 (Homeobox domain-containing protein)
- ceh-58 (Homeobox domain-containing protein)
- ceh-74 (Homeobox domain-containing protein)
- ceh-82 (Homeobox domain-containing protein)
- ceh-88 (Homeobox domain-containing protein)
- ceh-89 (Homeodomain-only protein)
- nsy-7 (Transcription factor nsy-7)
- zfh-2 (Zinc Finger and Homeobox;Zinc finger homeobox protein 4;Zinc finger protein)

Genes expressed here: enriched, WBPaper00061340 (352):
C16E9.2, T04F8.9, apd-3, oig-1, adr-1, unc-40, acr-12, ric-3, nlp-57, aak-1, F11F1.1, Y116A8C.38, F28E10.1, tbc-7, C54G4.5, F38B2.4, strl-1, ccb-2, cysl-1, F43G6.4, fbxa-167, bar-1, F59B2.9, ZK1010.10, pmp-3,
lim-9, F11C1.10, lon-2, C11H1.7, msh-5, cdh-4, spig-12, tmem-132, M60.7, lgc-37, acr-14, C29H12.6, unc-37, Y55B1AR.2, Y45F3A.1, unc-25, gab-1, F09G8.5, cest-26, F39B2.3, glr-5, del-1, Y67A10A.3, Y54E10BL.3, hot-8,
nssp-12, arrd-17, T25F10.3, dmsr-4, cgef-1, Y73F8A.5, cpg-8, sqt-2, T04B8.1, fbxb-42, K10B4.1, Y64G10A.7, flp-11, lin-14, F52B10.3, snn-1, K07F5.12, R04B3.2, rbm-25, prkl-1, lron-5, T01C1.4, plx-2, Y53F4B.12, ppk-2,
hum-5, ctsa-1.1, max-1, H37A05.4, F32D1.3, F11F1.8, cah-6, unc-38, pacs-1, abts-3, jip-1, F15D4.4, elt-1, B0491.6, R74.8, egl-21, unc-10, mihp-1, C17E4.10, ZK792.7, lron-9, spe-47, gtnt-49, Y43B11AL.1, cest-3,
K01A11.1, his-37, F11C1.7, atgp-1, unc-104, F16B4.7, F32D8.15, F32B5.7, K08C7.1, ttyh-1, nhx-5, F42A9.9, ptp-3, F07A5.4, cutl-15, C56G2.4, jac-1, unc-46, gtnt-48, mnr-1, C03A3.1, syd-1, rpy-1, Y39B6A.7, mab-9,
asp-9, atat-2, mcp-1, agr-1, gtnt-3, gbb-1, fbxb-43, rpm-1, F15G9.5, F56F10.2, T14B4.8, nlp-15, T10B10.4, F32D8.8, calm-1, pghm-1, fbxb-105, unc-58, parg-2, F08D12.12, C14B4.2, ncs-3, unc-24, ZC487.1, C44H4.6,
msa-1, frpr-16, nmtn-1, sdn-1, lbp-1, gly-2, ZC581.10, F21D5.9, abhd-14, cccp-1, Y66C5A.1, ZK287.1, gar-3, F16B3.3, lec-3, C39D10.11, C26D10.6, Y38H6A.5, hpo-36, H43I07.4, zag-1, ZK813.4, seb-3, F15G9.1, F33E2.10,
pitr-4, pxn-1, ssq-1, C05E11.3, nrsn-1, ngn-1, pgal-1, hil-7, nlf-1, his-41, ida-1, T28D9.1, ora-1, aqp-8, T07D10.1, F55C10.5, F11C1.4, vab-7, Y116F11A.6, pfn-1, lgc-46, pes-7, sod-5, M176.5, jkk-1,
dgn-1, unc-79, stg-2, arrd-18, Y25C1A.2, vps-15, kpc-1, sod-4, frm-8, puf-7, twk-39, atf-2, phac-1, unc-71, acr-9, abu-4, mps-2, srm-6, Y49E10.16, F46C5.2, C54E10.6, calf-1, unc-6, lbp-3, cha-1,
ndx-1, K08E7.6, unc-75, acy-1, rimb-1, ZC449.4, sbt-1, F59F5.5, cwn-1, srlf-9, ZK673.11, twk-29, arrd-6, Y34D9A.8, AH9.6, EGAP4.1, Y47D9A.5, far-2, W09G12.9, W01C8.5, npr-2, C27D6.3, Y116A8C.469, ipla-7, kca-1,
hot-1, ztf-26, M03F4.6, frm-10, W05H12.2, glb-15, tppp-1, Y57G11C.22, C13F10.1, bkip-1, hint-3, magu-3, sng-1, ilys-4, T05F1.11, cest-19, C24H12.1, ces-1, F08G12.5, F02A9.7, feh-1, Y17D7C.6, F38B6.6, unc-69, tbc-16,
cnnm-3, ccdc-149, K10G9.2, ptrg-1, F37D6.3, oxy-5, nssp-70, Y92H12BM.1, mec-9, F10E7.9, R02F2.1, C09F5.3, R10E12.2, C17H12.10, aex-3, F15G9.6, wrk-1, srxa-1, unc-2, sto-2, unc-14, rab-37, ZK721.3, gpn-1, ugt-50,
T23F2.3, ric-19, apm-3, flp-18, nssp-84, ZC8.6, eak-6, dma-1, col-90, C14A11.6, slc-36.2, plst-1, uev-1, R12B2.8, fbxa-152, tag-196, fbxc-48, iglr-3, lron-11, F41C3.7, W08A12.3, sad-1, K05G3.1, rab-6.1, arrd-28,
sulp-8, F38G1.3, srlf-10, eak-3, ZC443.3, C31H5.5, frm-3, Y106G6G.4, F53B1.3, hlh-17, asp-4, sdz-10, F21A9.2, frpr-13, K09F6.13, unc-5, lgc-47, Y51H4A.1, C17D12.5, M195.2, iglr-1, hlh-32, C03H5.6, svop-1, mec-7,
snt-4, arrd-26

Genes expressed here: enriched, WBPaper00061340; WBPaper00061651 (79):
cla-1, W02C12.2, unc-80, twk-13, cle-1, lron-14, unc-13, T10B5.4, C50D2.6, gdi-1, tag-68, K09F6.9, F45E1.1, ttr-52, F08F3.1, twk-49, rhgf-1, Y119C1B.3, Y55B1BR.6, tag-180, unc-76, ttbk-7, cdka-1, Y47A7.2, K09F6.10,
gpc-2, lntl-1, mbl-1, Y53F4B.51, mig-1, Y97E10C.1, unc-77, unc-9, tba-1, H11E01.3, unc-115, jnk-1, K09E4.4, goa-1, F57B7.2, tpan-1, twk-7, twk-46, Y54G2A.26, rab-3, ben-1, ncs-2, unc-18, tent-5, acc-4,
ric-4, H14E04.2, gcy-28, F32B4.5, nssp-60, gopc-1, F54E4.4, nlp-9, nssp-20, sax-7, unc-41, lgc-31, nanp-1, C24A3.2, twk-43, C06E7.2, ZK1067.4, twk-48, ZC155.2, hot-2, nssp-78, unc-1, clip-1, twk-17, nlp-21,
sto-6, twk-30, pfk-1.1, F47D12.3

Genes expressed here: enriched, WBPaper00061340; WBPaper00066550 (24):
F26F12.3 far-1 F36H9.7 tig-2 F46H5.3 cwn-2 mcu-1 mig-13 vab-23 B0563.18 T19C4.5 ZC581.3 lurp-1 C50E3.6 sphr-1 T27E4.1 lron-10 lgc-33 lgc-30 M03E7.1 pde-4 dmsr-5 F22F1.2 nssp-57

Genes expressed here: enriched, WBPaper00061340; WBPaper00061651; WBPaper00066550 (27):
Y72A10A.1, cutl-19, lfi-1, Y54E2A.10, gpr-158, frm-1, gbb-2, K07C11.7, oig-5, F43C9.2, tsp-7, hecw-1, nrx-1, snt-1, ZK757.2, C08G9.1, mfsd-6, C13A2.12, W05H12.1, madd-4, glb-22, F02A9.1, mpz-1, F29B9.12, cpx-1,
zyx-1, F08G5.3

Genes expressed here: enriched, WBPaper00061651 (62):
aldo-1, anc-1, C30E1.9, chdp-1, cka-2, clp-1, cnb-1, dhs-17, drap-1, eat-6, F07H5.5, F13E9.11, F19C6.2, F38B6.17, F38B6.2, F47F2.1, F55C12.4, ftt-2, gar-2, gpb-1, gpd-2, gsa-1, his-24, his-72, hmg-1.1,
ilcr-1, kin-2, lep-5, lin-15A, lin-15B, mbk-2, mec-12, MTCE.7, mvk-1, ND4, ND6, nlr-1, oaz-1, R107.5, ret-1, rho-1, rig-3, saeg-1, smp-1, snb-1, spc-1, sup-1, syg-2, T01G1.2, T04C9.1,
T13H5.1, tax-6, tbb-2, twf-2, twk-35, txt-13, unc-54, unc-64, unc-68, vdac-1, VM106R.1, Y43F8B.2

Genes expressed here: enriched, WBPaper00061651; WBPaper00066550 (34):
- C02B10.3 (EGF-like domain-containing protein C02B10.3)
- fat-1 (Omega-3 fatty acid desaturase fat-1)
- unc-70 (Spectrin beta chain)
- ZK622.5 (Cadherin domain-containing protein)
- pqn-52 (DUF1080 domain-containing protein)
- blos-2 (Biogenesis of lysosome-related organelles complex 1 subunit 2)
- kvs-1 (BTB domain-containing protein)
- unc-44 (AO66 ankyrin;Ankyrin-2;Trans-sialidase;UNC-44;ZU5 domain-containing protein)
- hex-1 (Beta-hexosaminidase A)
- cmd-1 (Calmodulin;EF-hand domain-containing protein)
- soem-1 (Protein soem-1)
- mca-3 (Calcium-transporting ATPase)
- rrn-3.1 (26S ribosomal RNA)
- F52A8.3 (uncharacterized protein)
- casy-1 (Calsyntenin C-terminal domain-containing protein;Secreted calsyntenin-1)
- T19C3.3 (uncharacterized protein)
- ZK1320.13 (Purkinje cell protein 4-like protein 1)
- nlp-13 (Neuropeptide-Like Protein)
- C53C7.5 (pseudo)
- rplp-0 (Large ribosomal subunit protein uL10)
- lron-3 (LRRCT domain-containing protein)
- twk-40 (Potassium channel domain-containing protein)
- zig-8 (Zwei Ig domain protein zig-8)
- T28D6.5 (CUB domain-containing protein)
- tba-2 (Tubulin alpha-2 chain)
- hsp-70 (Heat shock protein 70)
- rrn-3.56 (rRNA)
- H06I04.6 (CX domain-containing protein)
- enol-1 (Enolase)
- aqp-2 (Aquaporin-9)
- nlp-53 (Neuropeptide-Like Protein)
- R10E11.5 (Apolipoprotein A1/A4/E domain protein)
- pck-1 (Phosphoenolpyruvate carboxykinase)
- F35A5.8 (BAR domain-containing protein;SH3 domain-containing GRB2-like protein B1)

Genes expressed here: enriched, WBPaper00066550 (60):
apl-1, M03F8.6, C47E8.3, W06F12.2, nep-2, Y54G2A.11, F11D5.1, nte-1, pha-1, C15H9.9, pcca-1, K03A11.5, rrn-2.1, ncam-1, C04E6.7, rrc-1, octr-1, pugs-6, par-1, pzls-1, F37A8.5, rmh-1, hot-6, pat-9, odr-2,
nssp-19, mstr-1, mdh-1, R12C12.10, rfc-1, F52E1.5, gnrr-4, abts-1, E01G6.2, gpd-3, mom-5, mig-39, vab-9, hrg-13, bus-6, lagr-1, acly-1, tes-1, acy-2, atic-1, vnut-1, T05E11.7, istr-1, M02B1.3, npr-3,
cls-3, acs-2, daf-5, K03H6.5, crt-1, tsp-9, F54E4.3, C01C4.3, ZC443.4, C09G1.4
